Gene list: positive regulation of adaptive immune response
Species: Homo sapiens
Database: Harmonizome dataset GO Biological Process Annotations 2023
Description: Any process that activates or increases the frequency, rate, or extent of an adaptive immune response. (Gene Ontology, GO_0002821)
Link: http://amigo.geneontology.org/amigo/term/GO_0002821
Set type: biological process
Association: gene-biological process associations from curated gene annotations
Measurement: association by literature curation

Genes (9):
- AKIRIN2 (akirin 2)
- CD81 (CD81 molecule)
- EIF2AK4 (eukaryotic translation initiation factor 2 alpha kinase 4)
- FADD (Fas associated via death domain)
- IL6ST (interleukin 6 cytokine family signal transducer)
- PYCARD (PYD and CARD domain containing)
- SASH3 (SAM and SH3 domain containing 3)
- SIRT1 (sirtuin 1)
- SKAP1 (src kinase associated phosphoprotein 1)
